PMC2556276__F1
Homo sapiens, Harmonizome dataset PFOCR Pathway Figure Associations 2024

Display of differentially expressed genes in the uterine cervix after term spontaneous labor mapped on the PLAU signaling pathway (Pathway Figure Optical Character Recognition, )

Study: PMC2556276
Link: https://pfocr.wikipathways.org/figures/PMC2556276__F1.html
Set type: pathway
Association: protein-pathway associations extracted from figures in published literature
Measurement: association by literature curation

Genes (18):
EGFR, ELK1, GAB1, GRB2, HGF, HRAS, ILK, JAK1, NUCLEOLIN, PLAT, PLAU, PLAUR, PLG, RAF1, SERPINE2, SRC, STAT1, VTN
